Gene set: PMC9514991-41379 2022 1090 MOESM1 ESM.docx-0-ALK ALK
Species: Homo sapiens
Database: Enrichr library Rummagene kinases
Study: PMC9514991
Set type: gene sets mined from supplementary tables of open-access papers
Resource: https://rummagene.com/

Genes (41):
- CRCT1 (cysteine rich C-terminal 1)
- SS18 (SS18 subunit of BAF chromatin remodeling complex)
- FGFR2 (fibroblast growth factor receptor 2)
- NTRK1 (neurotrophic receptor tyrosine kinase 1)
- SOX10 (SRY-box transcription factor 10)
- PAX5 (paired box 5)
- NFKBIA (NFKB inhibitor alpha)
- CDH1 (cadherin 1)
- HDAC4 (histone deacetylase 4)
- JAZF1 (JAZF zinc finger 1)
- RBM10 (RNA binding motif protein 10)
- RAC1 (Rac family small GTPase 1)
- MDM4 (MDM4 regulator of p53)
- XPO1 (exportin 1)
- ERBB3 (erb-b2 receptor tyrosine kinase 3)
- FAT1 (FAT atypical cadherin 1)
- ELOC (elongin C)
- KMT2B (lysine methyltransferase 2B)
- IKZF3 (IKAROS family zinc finger 3)
- ASH2L (ASH2 like, histone lysine methyltransferase complex subunit)
- DNMT3A (DNA methyltransferase 3 alpha)
- HSPA5 (heat shock protein family A (Hsp70) member 5)
- TSLP (thymic stromal lymphopoietin)
- ELF3 (E74 like ETS transcription factor 3)
- FOXP1 (forkhead box P1)
- PRKDC (protein kinase, DNA-activated, catalytic subunit)
- MYD88 (MYD88 innate immune signal transduction adaptor)
- PIK3CA (phosphatidylinositol-4,5-bisphosphate 3-kinase catalytic subunit alpha)
- EWSR1 (EWS RNA binding protein 1)
- POU3F2 (POU class 3 homeobox 2)
- TOP2A (DNA topoisomerase II alpha)
- BLM (BLM RecQ like helicase)
- AXL (AXL receptor tyrosine kinase)
- MAP2K2 (mitogen-activated protein kinase kinase 2)
- SETBP1 (SET binding protein 1)
- GNA11 (G protein subunit alpha 11)
- MRE11 (MRE11 double strand break repair nuclease)
- CHD1 (chromodomain helicase DNA binding protein 1)
- CBL (Cbl proto-oncogene)
- SMARCA2 (SWI/SNF related BAF chromatin remodeling complex subunit ATPase 2)
- CYLD (CYLD lysine 63 deubiquitinase)
